# Elevated expression in Choroid plexus epithelial cells (cell type) (part 2 of 2)

Organism: Homo sapiens
Source: Human Protein Atlas

Genes, continued:
- MKKS (MKKS centrosomal shuttling protein): (cell type enhanced, 73.7 nCPM)
- MKRN3: (cell type enhanced, 33.4 nCPM)
- MLLT6: (cell type enhanced, 65.2 nCPM)
- MLYCD: (cell type enhanced, 33.3 nCPM)
- MOB1B: (cell type enhanced, 442.7 nCPM)
- MOB3B (MOB kinase activator 3B): (cell type enhanced, 270.6 nCPM)
- MOK: (cell type enhanced, 432.5 nCPM)
- MORN4: (cell type enhanced, 45.4 nCPM)
- MOSMO (modulator of smoothened): (cell type enhanced, 113.9 nCPM)
- MPDZ: (cell type enhanced, 399.1 nCPM)
- MPP2: (cell type enhanced, 50.0 nCPM)
- MPP3: (cell type enhanced, 78.0 nCPM)
- MRAP2: (cell type enhanced, 34.3 nCPM)
- MRM1: (cell type enhanced, 4.9 nCPM)
- MRM2: (cell type enhanced, 5.1 nCPM)
- MRNIP: (cell type enhanced, 40.2 nCPM)
- MRO: (cell type enhanced, 13.7 nCPM)
- MRPL38: (cell type enhanced, 13.1 nCPM)
- MRPL45: (cell type enhanced, 14.5 nCPM)
- MRPS18B: (cell type enhanced, 11.7 nCPM)
- MRPS5: (cell type enhanced, 69.9 nCPM)
- MSH5: (cell type enhanced, 21.2 nCPM)
- MSI1: (cell type enhanced, 59.0 nCPM)
- MSI2: (cell type enhanced, 2522.2 nCPM)
- MSRA: (cell type enhanced, 316.1 nCPM)
- MTARC2: (cell type enhanced, 266.6 nCPM)
- MTMR10: (cell type enhanced, 80.6 nCPM)
- MTMR8: (cell type enhanced, 66.1 nCPM)
- MTMR9: (cell type enhanced, 46.4 nCPM)
- MTRF1: (cell type enhanced, 61.1 nCPM)
- MTUS2: (cell type enhanced, 599.1 nCPM)
- MVB12B: (cell type enhanced, 437.9 nCPM)
- MYO19: (cell type enhanced, 72.3 nCPM)
- MYO7A: (cell type enhanced, 69.9 nCPM)
- MYRIP: (cell type enhanced, 1276.4 nCPM)
- N4BP2L1 (NEDD4 binding protein 2 like 1): (cell type enhanced, 175.4 nCPM)
- NAA25: (cell type enhanced, 255.7 nCPM)
- NAP1L4: (cell type enhanced, 378.9 nCPM)
- NAPB (NSF attachment protein beta): (cell type enhanced, 167.9 nCPM)
- NARS2: (cell type enhanced, 342.6 nCPM)
- NBEA: (cell type enhanced, 1018.9 nCPM)
- NCR3LG1: (cell type enhanced, 51.4 nCPM)
- NDE1: (cell type enhanced, 27.4 nCPM)
- NDNF (neuron derived neurotrophic factor): (cell type enhanced, 136.0 nCPM)
- NDUFB5: (cell type enhanced, 59.9 nCPM)
- NDUFS1: (cell type enhanced, 234.2 nCPM)
- NECAB1: (cell type enhanced, 566.3 nCPM)
- NEIL2: (cell type enhanced, 7.9 nCPM)
- NEK11: (cell type enhanced, 796.6 nCPM)
- NEK5: (cell type enhanced, 152.4 nCPM)
- NELL2: (cell type enhanced, 587.9 nCPM)
- NETO2: (cell type enhanced, 71.6 nCPM)
- NEURL4: (cell type enhanced, 7.7 nCPM)
- NFATC2: (cell type enhanced, 498.4 nCPM)
- NFIA: (cell type enhanced, 2101.8 nCPM)
- NFKBIL1: (cell type enhanced, 6.3 nCPM)
- NHSL1: (cell type enhanced, 475.5 nCPM)
- NHSL2: (cell type enhanced, 934.7 nCPM)
- NICN1: (group enriched, 1.8 nCPM)
- NID2: (cell type enhanced, 97.5 nCPM)
- NIM1K (NIM1 serine/threonine protein kinase): (cell type enhanced, 85.0 nCPM)
- NIPA1: (cell type enhanced, 31.4 nCPM)
- NKD2: (cell type enhanced, 1.8 nCPM)
- NLGN1: (cell type enhanced, 2267.6 nCPM)
- NLGN4Y: (cell type enhanced, 270.0 nCPM)
- NME2: (cell type enhanced, 33.4 nCPM)
- NME5: (cell type enhanced, 251.8 nCPM)
- NME9: (cell type enhanced, 170.9 nCPM)
- NMNAT1: (cell type enhanced, 106.9 nCPM)
- NNT: (cell type enhanced, 278.3 nCPM)
- NOP2: (cell type enhanced, 7.9 nCPM)
- NOS1AP (nitric oxide synthase 1 adaptor protein): (cell type enhanced, 299.7 nCPM)
- NOX5 (NADPH oxidase 5): (cell type enhanced, 1.7 nCPM)
- NPHP1 (nephrocystin 1): (cell type enhanced, 215.2 nCPM)
- NPHP3: (group enriched, 83.8 nCPM)
- NPIPA7: (cell type enhanced, 1.6 nCPM)
- NPIPB3: (cell type enhanced, 7.3 nCPM)
- NR3C2: (cell type enhanced, 810.0 nCPM)
- NR6A1: (cell type enhanced, 1017.9 nCPM)
- NREP: (cell type enhanced, 239.2 nCPM)
- NRG3: (cell type enhanced, 1548.5 nCPM)
- NRL: (cell type enhanced, 5.8 nCPM)
- NRN1L: (cell type enhanced, 1.5 nCPM)
- NSMF: (cell type enhanced, 66.0 nCPM)
- NT5DC1: (cell type enhanced, 1726.7 nCPM)
- NTRK2: (cell type enhanced, 430.8 nCPM)
- NUDT3: (cell type enhanced, 227.4 nCPM)
- NUDT7: (cell type enhanced, 41.4 nCPM)
- NUP160: (cell type enhanced, 101.0 nCPM)
- NWD1: (cell type enriched, 2510.4 nCPM)
- NXNL1: (cell type enriched, 21.0 nCPM)
- OCA2: (cell type enhanced, 805.2 nCPM)
- OCLN: (cell type enhanced, 62.6 nCPM)
- OCRL: (cell type enhanced, 97.3 nCPM)
- ODAD1: (cell type enhanced, 115.2 nCPM)
- ODAD2: (cell type enhanced, 183.9 nCPM)
- ODAD3: (cell type enhanced, 55.2 nCPM)
- ODAD4: (cell type enhanced, 77.8 nCPM)
- OGDH: (cell type enhanced, 398.8 nCPM)
- OGDHL: (cell type enhanced, 62.5 nCPM)
- OGFOD2: (cell type enhanced, 4.8 nCPM)
- ORAI1: (cell type enhanced, 10.3 nCPM)
- OSBPL1A: (cell type enhanced, 644.8 nCPM)
- OSTN: (cell type enhanced, 5.4 nCPM)
- OTX2: (group enriched, 232.4 nCPM)
- P2RX6: (cell type enhanced, 16.0 nCPM)
- PABIR3: (cell type enhanced, 97.5 nCPM)
- PABPN1: (cell type enhanced, 103.3 nCPM)
- PACRG: (cell type enhanced, 636.1 nCPM)
- PALMD: (cell type enhanced, 390.0 nCPM)
- PAM16: (cell type enhanced, 17.5 nCPM)
- PANK1: (cell type enhanced, 126.6 nCPM)
- PARL: (cell type enhanced, 78.0 nCPM)
- PARN: (cell type enhanced, 129.9 nCPM)
- PATL2: (cell type enhanced, 13.1 nCPM)
- PCCA: (cell type enhanced, 837.4 nCPM)
- PCDH7: (cell type enhanced, 777.1 nCPM)
- PCDHGA10: (group enriched, 14.1 nCPM)
- PCDHGA11: (cell type enhanced, 2.4 nCPM)
- PCDHGA12: (cell type enhanced, 1.3 nCPM)
- PCDHGA2: (cell type enhanced, 1.2 nCPM)
- PCDHGA5 (protocadherin gamma subfamily A, 5): (cell type enhanced, 2.7 nCPM)
- PCDHGA6: (cell type enhanced, 6.3 nCPM)
- PCDHGA7: (cell type enhanced, 1.3 nCPM)
- PCDHGA9: (cell type enhanced, 2.1 nCPM)
- PCDHGB4: (cell type enhanced, 6.3 nCPM)
- PCDHGB5: (cell type enhanced, 1.7 nCPM)
- PCDHGB6: (cell type enhanced, 5.2 nCPM)
- PCDHGB7: (cell type enhanced, 1.9 nCPM)
- PCDHGC3: (cell type enhanced, 39.0 nCPM)
- PCGF2: (cell type enhanced, 11.9 nCPM)
- PCP4: (cell type enhanced, 348.1 nCPM)
- PCYT1B: (cell type enhanced, 108.4 nCPM)
- PDCD6: (cell type enhanced, 57.1 nCPM)
- PDGFRB: (cell type enhanced, 105.0 nCPM)
- PDZD2: (cell type enhanced, 2846.4 nCPM)
- PDZD4: (cell type enhanced, 29.6 nCPM)
- PDZRN3: (cell type enhanced, 3031.7 nCPM)
- PEX26: (cell type enhanced, 31.1 nCPM)
- PFDN5: (cell type enhanced, 31.4 nCPM)
- PFKFB2: (cell type enhanced, 175.3 nCPM)
- PHACTR2: (cell type enhanced, 2026.0 nCPM)
- PHKA1: (cell type enhanced, 179.1 nCPM)
- PIBF1: (cell type enhanced, 567.2 nCPM)
- PIGS: (cell type enhanced, 13.9 nCPM)
- PIGW: (cell type enhanced, 2.3 nCPM)
- PIK3R2 (phosphoinositide-3-kinase regulatory subunit 2): (group enriched, 11.4 nCPM)
- PILRB: (cell type enhanced, 79.6 nCPM)
- PINX1: (cell type enhanced, 5.9 nCPM)
- PIP4K2B: (cell type enhanced, 21.9 nCPM)
- PIP5K1B: (cell type enhanced, 2407.1 nCPM)
- PITPNC1: (cell type enhanced, 1141.8 nCPM)
- PITPNM2: (cell type enhanced, 438.8 nCPM)
- PKD1L2: (cell type enhanced, 372.7 nCPM)
- PKNOX2: (cell type enhanced, 356.9 nCPM)
- PLA1A: (cell type enhanced, 58.2 nCPM)
- PLA2G4B: (group enriched, 9.2 nCPM)
- PLA2G5: (cell type enhanced, 76.6 nCPM)
- PLCB4: (cell type enhanced, 1249.2 nCPM)
- PLCH1: (cell type enhanced, 397.9 nCPM)
- PLCL1: (cell type enhanced, 1513.6 nCPM)
- PLD5: (group enriched, 2655.7 nCPM)
- PLEKHA7: (cell type enhanced, 665.4 nCPM)
- PLEKHG4B: (cell type enhanced, 235.2 nCPM)
- PLEKHM1: (cell type enhanced, 17.1 nCPM)
- PLK5: (cell type enhanced, 24.2 nCPM)
- PLSCR3: (group enriched, 2.2 nCPM)
- PLXNA2: (cell type enhanced, 595.2 nCPM)
- PMF1: (cell type enhanced, 33.8 nCPM)
- POLA2: (cell type enhanced, 10.0 nCPM)
- POLR2A: (cell type enhanced, 74.5 nCPM)
- POLR3E: (cell type enhanced, 48.5 nCPM)
- POU2AF1: (cell type enhanced, 376.7 nCPM)
- POU5F1B: (cell type enhanced, 3.3 nCPM)
- PPAN: (group enriched, 3.9 nCPM)
- PPARGC1A: (cell type enhanced, 900.3 nCPM)
- PPFIA1: (cell type enhanced, 287.4 nCPM)
- PPFIBP2: (cell type enhanced, 252.9 nCPM)
- PPIL6: (group enriched, 204.4 nCPM)
- PPM1B: (cell type enhanced, 309.6 nCPM)
- PPP1R1B: (cell type enhanced, 181.4 nCPM)
- PPP1R1C: (group enriched, 139.0 nCPM)
- PPP1R3B: (cell type enhanced, 11.4 nCPM)
- PPP1R42: (cell type enhanced, 196.3 nCPM)
- PPP3CC: (cell type enhanced, 490.1 nCPM)
- PPT2: (cell type enhanced, 5.4 nCPM)
- PRDM16: (cell type enhanced, 859.4 nCPM)
- PRDM5: (cell type enhanced, 316.2 nCPM)
- PRDM6: (cell type enhanced, 19.9 nCPM)
- PRICKLE2: (cell type enhanced, 1443.5 nCPM)
- PRKACA: (cell type enhanced, 18.6 nCPM)
- PRKAG1: (cell type enhanced, 40.7 nCPM)
- PRKCA (protein kinase C alpha): (cell type enhanced, 988.3 nCPM)
- PRKCQ: (cell type enhanced, 212.3 nCPM)
- PRKG1: (cell type enhanced, 2812.5 nCPM)
- PRLR: (cell type enriched, 3804.9 nCPM)
- PRODH: (group enriched, 11.5 nCPM)
- PRORP: (group enriched, 114.2 nCPM)
- PROS1: (cell type enhanced, 1010.7 nCPM)
- PRR3: (cell type enhanced, 30.5 nCPM)
- PRR5: (cell type enhanced, 88.7 nCPM)
- PRSS12 (serine protease 12): (cell type enhanced, 141.4 nCPM)
- PRSS50: (cell type enhanced, 1.3 nCPM)
- PRSS53: (cell type enhanced, 1.3 nCPM)
- PSEN2: (cell type enhanced, 7.4 nCPM)
- PSMA6 (proteasome 20S subunit alpha 6): (group enriched, 46.4 nCPM)
- PTCD2: (cell type enhanced, 62.7 nCPM)
- PTEN: (cell type enhanced, 282.1 nCPM)
- PTGES3L: (cell type enhanced, 1.6 nCPM)
- PTGR2: (cell type enhanced, 36.6 nCPM)
- PTP4A3 (protein tyrosine phosphatase 4A3): (cell type enhanced, 9.3 nCPM)
- PTPRCAP: (cell type enhanced, 1.8 nCPM)
- PTPRG (protein tyrosine phosphatase receptor type G): (cell type enhanced, 4700.8 nCPM)
- PTPRK: (cell type enhanced, 333.4 nCPM)
- PTPRM (protein tyrosine phosphatase receptor type M): (cell type enhanced, 1448.8 nCPM)
- PXDN: (cell type enhanced, 149.1 nCPM)
- PYCR3: (cell type enhanced, 2.4 nCPM)
- QRICH1: (cell type enhanced, 91.3 nCPM)
- QTGAL: (cell type enhanced, 30.4 nCPM)
- RAB38: (cell type enhanced, 49.3 nCPM)
- RAB3IP: (cell type enhanced, 315.6 nCPM)
- RAB43: (cell type enhanced, 15.8 nCPM)
- RAB4B (RAB4B, member RAS oncogene family): (group enriched, 22.8 nCPM)
- RAB6B (RAB6B, member RAS oncogene family): (cell type enhanced, 46.4 nCPM)
- RABGAP1L: (cell type enhanced, 1940.8 nCPM)
- RABGEF1: (group enriched, 294.5 nCPM)
- RABL2A: (cell type enhanced, 124.7 nCPM)
- RAD50: (group enriched, 91.5 nCPM)
- RAD9A: (cell type enhanced, 277.5 nCPM)
- RAG1: (cell type enhanced, 7.6 nCPM)
- RAG2: (cell type enhanced, 4.0 nCPM)
- RANBP17: (cell type enhanced, 468.8 nCPM)
- RAPGEF6 (Rap guanine nucleotide exchange factor 6): (cell type enhanced, 169.2 nCPM)
- RASGRF2: (cell type enhanced, 844.7 nCPM)
- RAVER2: (cell type enhanced, 178.6 nCPM)
- RBAK: (group enriched, 17.9 nCPM)
- RBBP8: (cell type enhanced, 300.7 nCPM)
- RBM14: (group enriched, 95.6 nCPM)
- RBM34: (cell type enhanced, 37.7 nCPM)
- RBM47: (cell type enhanced, 2488.6 nCPM)
- RBMS3: (cell type enhanced, 469.7 nCPM)
- RBSN: (cell type enhanced, 27.4 nCPM)
- RCAN1: (cell type enhanced, 79.0 nCPM)
- RFLNB: (cell type enhanced, 17.5 nCPM)
- RFX1: (cell type enhanced, 25.4 nCPM)
- RFX2: (cell type enhanced, 550.6 nCPM)
- RFX3: (cell type enhanced, 1558.8 nCPM)
- RGL1: (cell type enhanced, 424.6 nCPM)
- RGL2: (cell type enhanced, 40.8 nCPM)
- RGPD5: (group enriched, 1.6 nCPM)
- RHOA: (cell type enhanced, 53.5 nCPM)
- RIBC2: (cell type enhanced, 53.3 nCPM)
- RIC8B: (cell type enhanced, 201.0 nCPM)
- RIGI: (cell type enhanced, 35.6 nCPM)
- RILP: (cell type enhanced, 8.3 nCPM)
- RILPL1: (cell type enhanced, 242.1 nCPM)
- RIMBP2 (RIMS binding protein 2): (cell type enhanced, 453.9 nCPM)
- RNF103: (cell type enhanced, 22.2 nCPM)
- RNF152: (cell type enhanced, 654.2 nCPM)
- RNF157: (cell type enhanced, 93.1 nCPM)
- RNF182: (cell type enhanced, 65.3 nCPM)
- RNF229: (cell type enhanced, 4.4 nCPM)
- RNF31: (group enriched, 17.5 nCPM)
- RNLS: (cell type enhanced, 258.7 nCPM)
- ROGDI: (cell type enhanced, 16.2 nCPM)
- ROR1 (ROR family WNT receptor 1): (cell type enhanced, 777.9 nCPM)
- ROR2: (cell type enhanced, 1200.7 nCPM)
- RPGR: (cell type enhanced, 293.5 nCPM)
- RPGRIP1L: (cell type enhanced, 98.0 nCPM)
- RPS6KA1: (cell type enhanced, 14.6 nCPM)
- RSC1A1: (cell type enhanced, 1.5 nCPM)
- RSPH3: (cell type enhanced, 160.5 nCPM)
- RSPO4 (R-spondin 4): (cell type enhanced, 12.2 nCPM)
- RTEL1: (cell type enhanced, 7.8 nCPM)
- RUSC2: (cell type enhanced, 217.0 nCPM)
- RWDD3: (cell type enhanced, 29.0 nCPM)
- RXRB: (cell type enhanced, 9.0 nCPM)
- RYR3: (cell type enhanced, 1134.0 nCPM)
- SACK1H: (group enriched, 7.6 nCPM)
- SAP25: (cell type enhanced, 5.6 nCPM)
- SAPCD1 (suppressor APC domain containing 1): (cell type enhanced, 2.4 nCPM)
- SARNP: (cell type enhanced, 75.1 nCPM)
- SATB2: (cell type enhanced, 401.8 nCPM)
- SAXO6: (cell type enhanced, 118.5 nCPM)
- SCAI: (cell type enhanced, 431.5 nCPM)
- SCARF1: (cell type enhanced, 25.6 nCPM)
- SCG5: (cell type enhanced, 37.7 nCPM)
- SCLY: (group enriched, 40.3 nCPM)
- SDCCAG8: (cell type enhanced, 363.4 nCPM)
- SDHA: (cell type enhanced, 61.8 nCPM)
- SENP3: (group enriched, 19.4 nCPM)
- SEPTIN3: (cell type enhanced, 18.8 nCPM)
- SEPTIN5: (cell type enhanced, 44.7 nCPM)
- SERF1A: (cell type enhanced, 1.0 nCPM)
- SERINC4 (serine incorporator 4): (cell type enhanced, 12.4 nCPM)
- SERPINI2: (cell type enhanced, 243.6 nCPM)
- SERTM1: (cell type enhanced, 19.1 nCPM)
- SESN2: (cell type enhanced, 11.8 nCPM)
- SETDB2: (cell type enhanced, 109.5 nCPM)
- SFRP1: (cell type enhanced, 460.1 nCPM)
- SFXN2: (cell type enhanced, 56.8 nCPM)
- SGK1: (cell type enhanced, 1174.3 nCPM)
- SGK3 (serum/glucocorticoid regulated kinase family member 3): (cell type enhanced, 727.5 nCPM)
- SGMS1: (cell type enhanced, 788.5 nCPM)
- SH3BGR: (cell type enhanced, 24.1 nCPM)
- SH3D19 (SH3 domain containing 19): (cell type enhanced, 2919.5 nCPM)
- SH3KBP1: (cell type enhanced, 587.0 nCPM)
- SHANK2: (cell type enhanced, 1257.3 nCPM)
- SHB: (cell type enhanced, 62.4 nCPM)
- SHTN1: (cell type enhanced, 523.9 nCPM)
- SINHCAF: (cell type enhanced, 170.1 nCPM)
- SLC12A7 (solute carrier family 12 member 7): (cell type enhanced, 17.4 nCPM)
- SLC12A8: (cell type enhanced, 154.6 nCPM)
- SLC13A4: (group enriched, 1851.2 nCPM)
- SLC15A4: (cell type enhanced, 259.8 nCPM)
- SLC16A1: (cell type enhanced, 54.6 nCPM)
- SLC16A10: (cell type enhanced, 986.0 nCPM)
- SLC16A12: (group enriched, 588.7 nCPM)
- SLC16A6: (cell type enhanced, 168.3 nCPM)
- SLC18B1: (cell type enhanced, 125.2 nCPM)
- SLC19A1: (cell type enhanced, 341.0 nCPM)
- SLC20A2 (solute carrier family 20 member 2): (cell type enhanced, 1280.4 nCPM)
- SLC22A8: (group enriched, 148.1 nCPM)
- SLC23A2: (cell type enhanced, 667.0 nCPM)
- SLC24A4: (group enriched, 1344.1 nCPM)
- SLC25A12: (cell type enhanced, 331.8 nCPM)
- SLC25A13: (cell type enhanced, 434.3 nCPM)
- SLC25A26: (cell type enhanced, 71.2 nCPM)
- SLC25A32: (cell type enhanced, 31.1 nCPM)
- SLC25A51: (group enriched, 27.6 nCPM)
- SLC27A1: (cell type enhanced, 220.9 nCPM)
- SLC28A3: (cell type enhanced, 138.5 nCPM)
- SLC29A4: (cell type enhanced, 75.6 nCPM)
- SLC2A12: (group enriched, 992.6 nCPM)
- SLC2A13 (solute carrier family 2 member 13): (cell type enhanced, 905.4 nCPM)
- SLC30A10: (cell type enhanced, 134.3 nCPM)
- SLC33A1: (cell type enhanced, 41.1 nCPM)
- SLC35F5: (cell type enhanced, 415.3 nCPM)
- SLC38A11: (cell type enhanced, 302.0 nCPM)
- SLC39A12: (group enriched, 1282.7 nCPM)
- SLC41A1: (cell type enhanced, 114.1 nCPM)
- SLC47A2: (cell type enhanced, 157.9 nCPM)
- SLC4A10: (cell type enhanced, 2418.8 nCPM)
- SLC4A2: (group enriched, 329.3 nCPM)
- SLC4A5: (cell type enriched, 484.6 nCPM)
- SLC5A5: (group enriched, 419.4 nCPM)
- SLC6A16: (cell type enhanced, 126.8 nCPM)
- SLC6A20: (cell type enhanced, 87.2 nCPM)
- SLC7A4: (cell type enhanced, 1.1 nCPM)
- SLC7A6: (cell type enhanced, 224.3 nCPM)
- SLC9C2: (cell type enhanced, 77.9 nCPM)
- SLCO1C1: (cell type enhanced, 526.2 nCPM)
- SLCO3A1 (solute carrier organic anion transporter family member 3A1): (cell type enhanced, 868.3 nCPM)
- SLFN13: (cell type enhanced, 47.2 nCPM)
- SLIT2: (cell type enhanced, 824.3 nCPM)
- SLX1A: (cell type enhanced, 1.5 nCPM)
- SMAD6: (cell type enhanced, 51.5 nCPM)
- SMC6 (structural maintenance of chromosomes 6): (cell type enhanced, 333.1 nCPM)
- SMCR8: (cell type enhanced, 11.3 nCPM)
- SMIM10L1 (small integral membrane protein 10 like 1): (cell type enhanced, 7.7 nCPM)
- SMIM11: (cell type enhanced, 1.2 nCPM)
- SMIM8: (cell type enhanced, 149.5 nCPM)
- SMN2: (cell type enhanced, 7.5 nCPM)
- SMO: (cell type enhanced, 38.9 nCPM)
- SNAP91: (cell type enhanced, 300.8 nCPM)
- SNCAIP: (cell type enhanced, 256.5 nCPM)
- SNED1: (cell type enhanced, 542.0 nCPM)
- SNTA1: (cell type enhanced, 75.8 nCPM)
- SNTB1: (cell type enhanced, 1499.8 nCPM)
- SNTB2: (cell type enhanced, 208.0 nCPM)
- SNTG2: (cell type enhanced, 323.0 nCPM)
- SNX14: (cell type enhanced, 199.6 nCPM)
- SNX15: (cell type enhanced, 5.3 nCPM)
- SPAG1: (cell type enhanced, 294.0 nCPM)
- SPAG17: (cell type enhanced, 722.0 nCPM)
- SPAG6: (cell type enhanced, 181.0 nCPM)
- SPAG8: (group enriched, 102.9 nCPM)
- SPATA13: (cell type enhanced, 781.0 nCPM)
- SPATA17: (group enriched, 584.8 nCPM)
- SPATA6L: (cell type enhanced, 217.5 nCPM)
- SPATC1L: (cell type enhanced, 3.7 nCPM)
- SPECC1: (cell type enhanced, 303.6 nCPM)
- SPECC1L: (group enriched, 244.4 nCPM)
- SPEF2: (cell type enhanced, 771.7 nCPM)
- SPICE1 (spindle and centriole associated protein 1): (cell type enhanced, 71.9 nCPM)
- SPMAP2L: (cell type enhanced, 7.2 nCPM)
- SPNS1: (cell type enhanced, 13.3 nCPM)
- SPOUT1: (cell type enhanced, 5.7 nCPM)
- SPSB4: (cell type enhanced, 82.7 nCPM)
- SPTB: (cell type enhanced, 185.4 nCPM)
- SRCAP: (cell type enhanced, 26.0 nCPM)
- SRSF6 (serine and arginine rich splicing factor 6): (cell type enhanced, 81.2 nCPM)
- ST3GAL3: (group enriched, 176.9 nCPM)
- ST6GALNAC2: (cell type enhanced, 66.0 nCPM)
- ST6GALNAC3: (cell type enhanced, 1708.3 nCPM)
- ST6GALNAC6: (cell type enhanced, 4.4 nCPM)
- STAC: (cell type enhanced, 181.0 nCPM)
- STARD13: (cell type enhanced, 724.4 nCPM)
- STARD9: (cell type enhanced, 143.2 nCPM)
- STAU2: (cell type enhanced, 373.5 nCPM)
- STIM2: (cell type enhanced, 853.4 nCPM)
- STIMATE: (cell type enhanced, 19.9 nCPM)
- STING1: (cell type enhanced, 26.2 nCPM)
- STK33: (cell type enhanced, 1463.7 nCPM)
- STK36: (cell type enhanced, 36.2 nCPM)
- STK39: (cell type enhanced, 2338.2 nCPM)
- STMND1: (cell type enhanced, 31.1 nCPM)
- STN1 (STN1 subunit of CST complex): (cell type enhanced, 30.3 nCPM)
- STON1: (cell type enhanced, 91.7 nCPM)
- STOX1: (cell type enhanced, 307.6 nCPM)
- STOX2 (storkhead box 2): (cell type enhanced, 759.3 nCPM)
- STRA8: (cell type enhanced, 4.5 nCPM)
- STRADA: (cell type enhanced, 73.1 nCPM)
- STRIP2: (cell type enhanced, 596.9 nCPM)
- STX16: (group enriched, 50.6 nCPM)
- STX2: (cell type enhanced, 148.2 nCPM)
- STXBP4: (cell type enhanced, 197.5 nCPM)
- SUGCT: (cell type enhanced, 249.3 nCPM)
- SULF1: (cell type enhanced, 1184.5 nCPM)
- SULT1A1: (cell type enhanced, 46.6 nCPM)
- SULT1A3: (cell type enhanced, 3.8 nCPM)
- SURF4: (cell type enhanced, 27.4 nCPM)
- SUSD5: (cell type enhanced, 30.9 nCPM)
- SYNCRIP: (cell type enhanced, 50.0 nCPM)
- SYNE1: (cell type enhanced, 2727.9 nCPM)
- SYNGAP1: (cell type enhanced, 119.1 nCPM)
- SYNJ1: (cell type enhanced, 250.0 nCPM)
- SYNRG: (cell type enhanced, 117.7 nCPM)
- SYS1: (cell type enhanced, 15.8 nCPM)
- SYT10 (synaptotagmin 10): (cell type enhanced, 43.1 nCPM)
- SYTL3: (cell type enhanced, 491.9 nCPM)
- TAB3: (cell type enhanced, 208.6 nCPM)
- TAF15 (TATA-box binding protein associated factor 15): (cell type enhanced, 331.5 nCPM)
- TAF4B: (cell type enhanced, 215.7 nCPM)
- TAFA5: (cell type enhanced, 99.4 nCPM)
- TAPBP: (cell type enhanced, 58.4 nCPM)
- TBC1D19: (cell type enhanced, 274.2 nCPM)
- TBC1D30: (cell type enhanced, 140.8 nCPM)
- TBC1D8B: (cell type enhanced, 130.0 nCPM)
- TBC1D9B: (cell type enhanced, 24.9 nCPM)
- TBCE: (cell type enhanced, 1.1 nCPM)
- TBCEL: (cell type enhanced, 172.3 nCPM)
- TBX4: (cell type enhanced, 3.9 nCPM)
- TCAF1: (cell type enhanced, 40.1 nCPM)
- TCP10L: (cell type enhanced, 54.0 nCPM)
- TCP11L2 (t-complex 11 like 2): (cell type enhanced, 191.6 nCPM)
- TCTN1: (cell type enhanced, 149.2 nCPM)
- TCTN2: (cell type enhanced, 49.6 nCPM)
- TECTA (tectorin alpha): (cell type enhanced, 13.3 nCPM)
- TEF: (cell type enhanced, 69.5 nCPM)
- TEKT1: (cell type enhanced, 146.3 nCPM)
- TEN1: (cell type enhanced, 5.8 nCPM)
- TENM2 (teneurin transmembrane protein 2): (cell type enhanced, 1452.1 nCPM)
- TEX11: (group enriched, 45.8 nCPM)
- TEX9: (cell type enhanced, 256.1 nCPM)
- TGFB2: (cell type enhanced, 138.7 nCPM)
- TGFBR2: (cell type enhanced, 582.0 nCPM)
- TGIF2: (group enriched, 41.2 nCPM)
- THNSL1: (cell type enhanced, 5.7 nCPM)
- THTPA: (cell type enhanced, 4.6 nCPM)
- TICAM2: (cell type enhanced, 13.7 nCPM)
- TIGD5: (cell type enhanced, 2.3 nCPM)
- TIGD7: (cell type enhanced, 46.2 nCPM)
- TIMM22: (cell type enhanced, 6.4 nCPM)
- TIMM23B: (cell type enhanced, 96.5 nCPM)
- TLCD2: (cell type enhanced, 2.4 nCPM)
- TLCD4: (cell type enhanced, 23.3 nCPM)
- TLN2: (cell type enhanced, 1035.2 nCPM)
- TM9SF1: (group enriched, 9.7 nCPM)
- TMED7: (group enriched, 24.1 nCPM)
- TMEM116: (cell type enhanced, 263.9 nCPM)
- TMEM117: (cell type enhanced, 1747.6 nCPM)
- TMEM132C: (cell type enhanced, 763.0 nCPM)
- TMEM164: (cell type enhanced, 310.0 nCPM)
- TMEM185A: (cell type enhanced, 63.7 nCPM)
- TMEM200B: (cell type enhanced, 6.5 nCPM)
- TMEM217: (cell type enhanced, 3.6 nCPM)
- TMEM232: (cell type enhanced, 1197.0 nCPM)
- TMEM260: (cell type enhanced, 848.6 nCPM)
- TMEM265: (group enriched, 8.5 nCPM)
- TMEM50B: (cell type enhanced, 110.0 nCPM)
- TMEM64: (cell type enhanced, 229.7 nCPM)
- TMEM67: (cell type enhanced, 215.5 nCPM)
- TMEM72: (cell type enhanced, 139.9 nCPM)
- TMT1A: (cell type enhanced, 35.6 nCPM)
- TMX2: (group enriched, 84.9 nCPM)
- TNFAIP8: (cell type enhanced, 460.6 nCPM)
- TNFRSF14: (cell type enhanced, 23.5 nCPM)
- TNFSF13 (TNF superfamily member 13): (cell type enhanced, 7.0 nCPM)
- TNFSF13B: (cell type enhanced, 144.1 nCPM)
- TNK1: (cell type enhanced, 1.6 nCPM)
- TNKS: (cell type enhanced, 303.1 nCPM)
- TNRC6A: (cell type enhanced, 1263.7 nCPM)
- TOGARAM2: (cell type enhanced, 223.8 nCPM)
- TOMM6: (group enriched, 9.2 nCPM)
- TOP3A: (cell type enhanced, 31.6 nCPM)
- TOPORS (TOP1 binding arginine/serine rich protein, E3 ubiquitin ligase): (cell type enhanced, 24.9 nCPM)
- TP73: (cell type enhanced, 31.1 nCPM)
- TPD52: (cell type enhanced, 361.4 nCPM)
- TPD52L1: (cell type enhanced, 741.3 nCPM)
- TPD52L2: (cell type enhanced, 27.1 nCPM)
- TPP1: (cell type enhanced, 37.0 nCPM)
- TRAF5: (cell type enhanced, 163.4 nCPM)
- TRAPPC12: (cell type enhanced, 108.7 nCPM)
- TREML4: (group enriched, 11.7 nCPM)
- TREX1: (cell type enhanced, 7.0 nCPM)
- TRIM2: (cell type enhanced, 359.8 nCPM)
- TRIM26: (cell type enhanced, 48.0 nCPM)
- TRIM27: (cell type enhanced, 47.4 nCPM)
- TRIM32: (cell type enhanced, 26.9 nCPM)
- TRIM39 (tripartite motif containing 39): (group enriched, 12.3 nCPM)
- TRIM69: (cell type enhanced, 26.4 nCPM)
- TRMT11: (cell type enhanced, 353.7 nCPM)
- TRMT9B: (cell type enriched, 3989.2 nCPM)
- TRPC6: (cell type enhanced, 106.8 nCPM)
- TRPM3: (cell type enhanced, 30653.7 nCPM)
- TRPM7: (cell type enhanced, 504.9 nCPM)
- TRPV4: (cell type enhanced, 679.7 nCPM)
- TSC22D1: (cell type enhanced, 2316.0 nCPM)
- TSGA10: (cell type enhanced, 282.4 nCPM)
- TSNAX (translin associated factor X): (group enriched, 58.7 nCPM)
- TTC12: (cell type enhanced, 115.7 nCPM)
- TTC23L: (cell type enhanced, 96.1 nCPM)
- TTLL11: (cell type enhanced, 148.7 nCPM)
- TTLL3: (cell type enhanced, 75.8 nCPM)
- TTLL4: (cell type enhanced, 51.8 nCPM)
- TTLL5: (cell type enhanced, 388.0 nCPM)
- TTLL9: (cell type enhanced, 315.6 nCPM)
- TUT1: (cell type enhanced, 6.7 nCPM)
- TVP23C: (group enriched, 182.7 nCPM)
- TXNDC5: (group enriched, 38.2 nCPM)
- TYW1B: (cell type enhanced, 271.7 nCPM)
- UAP1L1: (cell type enhanced, 19.4 nCPM)
- UBE2F: (cell type enhanced, 37.5 nCPM)
- UBE2W: (cell type enhanced, 150.9 nCPM)
- UGT2A2: (group enriched, 2.2 nCPM)
- ULK4: (cell type enhanced, 639.7 nCPM)
- UNC119: (cell type enhanced, 14.7 nCPM)
- URGCP: (cell type enhanced, 201.0 nCPM)
- USP49: (cell type enhanced, 54.7 nCPM)
- USP9Y: (cell type enhanced, 1208.7 nCPM)
- UVRAG: (cell type enhanced, 870.8 nCPM)
- VASN: (cell type enhanced, 7.0 nCPM)
- VAT1L: (cell type enhanced, 1576.6 nCPM)
- VAV3: (cell type enhanced, 750.2 nCPM)
- VAX1: (cell type enhanced, 5.1 nCPM)
- VEPH1: (cell type enhanced, 168.2 nCPM)
- VGLL4: (cell type enhanced, 718.6 nCPM)
- VPS11: (cell type enhanced, 7.6 nCPM)
- VPS33A: (group enriched, 31.5 nCPM)
- VPS52: (cell type enhanced, 20.8 nCPM)
- VPS53 (VPS53 subunit of GARP complex): (cell type enhanced, 218.5 nCPM)
- VSIG8: (group enriched, 1.3 nCPM)
- VWA3A (von Willebrand factor A domain containing 3A): (group enriched, 300.3 nCPM)
- VWA5B1 (von Willebrand factor A domain containing 5B1): (cell type enhanced, 262.6 nCPM)
- VWA8: (cell type enhanced, 761.2 nCPM)
- VXN (vexin): (cell type enhanced, 6.2 nCPM)
- WBP1: (cell type enhanced, 8.5 nCPM)
- WDFY1: (cell type enhanced, 74.1 nCPM)
- WDR17: (cell type enhanced, 125.5 nCPM)
- WDR35: (cell type enhanced, 215.0 nCPM)
- WDR49: (cell type enhanced, 747.4 nCPM)
- WDR91: (cell type enhanced, 75.7 nCPM)
- WDR93: (cell type enhanced, 51.1 nCPM)
- WDR97: (cell type enhanced, 11.0 nCPM)
- WFIKKN2: (cell type enhanced, 4.0 nCPM)
- WHR1: (cell type enhanced, 8.5 nCPM)
- WHRN: (cell type enhanced, 267.6 nCPM)
- WNK2: (cell type enhanced, 320.7 nCPM)
- WNT11: (cell type enhanced, 9.2 nCPM)
- WNT9A: (cell type enhanced, 82.0 nCPM)
- WWOX: (cell type enhanced, 2148.1 nCPM)
- XNDC1N: (cell type enhanced, 39.5 nCPM)
- XYLT1 (xylosyltransferase 1): (group enriched, 714.5 nCPM)
- ZBBX: (group enriched, 392.5 nCPM)
- ZBTB22: (cell type enhanced, 2.6 nCPM)
- ZBTB4: (cell type enhanced, 111.6 nCPM)
- ZBTB46: (cell type enhanced, 128.6 nCPM)
- ZBTB9: (cell type enhanced, 10.9 nCPM)
- ZC3H11A: (group enriched, 163.7 nCPM)
- ZC4H2: (cell type enhanced, 190.7 nCPM)
- ZCWPW2: (cell type enhanced, 59.5 nCPM)
- ZDBF2: (cell type enhanced, 413.8 nCPM)
- ZDHHC11: (cell type enhanced, 71.0 nCPM)
- ZDHHC23: (cell type enhanced, 40.1 nCPM)
- ZFP3: (cell type enhanced, 20.7 nCPM)
- ZFP41: (cell type enhanced, 10.3 nCPM)
- ZFTRAF1: (cell type enhanced, 39.9 nCPM)
- ZFY: (cell type enhanced, 80.7 nCPM)
- ZFYVE28: (cell type enhanced, 196.9 nCPM)
- ZFYVE9: (cell type enhanced, 359.3 nCPM)
- ZGPAT (zinc finger CCCH-type and G-patch domain containing): (cell type enhanced, 25.8 nCPM)
- ZIC1: (cell type enhanced, 104.9 nCPM)
- ZIC2: (cell type enhanced, 36.7 nCPM)
- ZIC3: (cell type enhanced, 2.9 nCPM)
- ZIC4: (cell type enhanced, 16.3 nCPM)
- ZIC5: (group enriched, 36.7 nCPM)
- ZIM2: (cell type enhanced, 29.2 nCPM)
- ZKSCAN7: (cell type enhanced, 9.9 nCPM)
- ZMYM6: (cell type enhanced, 44.4 nCPM)
- ZNF10: (cell type enhanced, 86.5 nCPM)
- ZNF100: (cell type enhanced, 30.8 nCPM)
- ZNF106: (cell type enhanced, 394.9 nCPM)
- ZNF112: (cell type enhanced, 22.1 nCPM)
- ZNF133: (cell type enhanced, 178.9 nCPM)
- ZNF154: (cell type enhanced, 22.5 nCPM)
- ZNF177 (zinc finger protein 177): (cell type enhanced, 11.0 nCPM)
- ZNF19: (cell type enhanced, 151.6 nCPM)
- ZNF197: (cell type enhanced, 36.2 nCPM)
- ZNF221 (zinc finger protein 221): (cell type enhanced, 8.9 nCPM)
- ZNF222: (cell type enhanced, 3.1 nCPM)
- ZNF223: (group enriched, 6.5 nCPM)
- ZNF229: (cell type enhanced, 19.5 nCPM)
- ZNF23 (zinc finger protein 23): (group enriched, 25.9 nCPM)
- ZNF235: (cell type enhanced, 109.9 nCPM)
- ZNF251: (cell type enhanced, 64.3 nCPM)
- ZNF273: (cell type enhanced, 203.8 nCPM)
- ZNF280B: (cell type enhanced, 10.6 nCPM)
- ZNF280D: (cell type enhanced, 252.5 nCPM)
- ZNF284: (cell type enhanced, 6.9 nCPM)
- ZNF285: (group enriched, 3.9 nCPM)
- ZNF343 (zinc finger protein 343): (cell type enhanced, 14.4 nCPM)
- ZNF345: (cell type enhanced, 71.4 nCPM)
- ZNF382: (cell type enhanced, 33.1 nCPM)
- ZNF407: (cell type enhanced, 526.3 nCPM)
- ZNF410: (cell type enhanced, 47.8 nCPM)
- ZNF436 (zinc finger protein 436): (cell type enhanced, 7.0 nCPM)
- ZNF443: (cell type enhanced, 1.5 nCPM)
- ZNF491: (cell type enhanced, 29.3 nCPM)
- ZNF497: (cell type enhanced, 7.6 nCPM)
- ZNF521: (cell type enhanced, 1004.7 nCPM)
- ZNF536: (cell type enhanced, 995.1 nCPM)
- ZNF546: (cell type enhanced, 20.8 nCPM)
- ZNF559: (group enriched, 54.1 nCPM)
- ZNF568: (cell type enhanced, 55.8 nCPM)
- ZNF587: (cell type enhanced, 69.3 nCPM)
- ZNF594: (cell type enhanced, 41.3 nCPM)
- ZNF623: (cell type enhanced, 18.7 nCPM)
- ZNF625: (group enriched, 11.7 nCPM)
- ZNF707: (cell type enhanced, 5.9 nCPM)
- ZNF713: (cell type enhanced, 43.1 nCPM)
- ZNF773: (cell type enhanced, 7.2 nCPM)
- ZNF780B: (cell type enhanced, 121.8 nCPM)
- ZNF8: (group enriched, 12.5 nCPM)
- ZNF816: (cell type enhanced, 2.2 nCPM)
- ZNF844: (cell type enhanced, 25.7 nCPM)
- ZNF852: (cell type enhanced, 14.1 nCPM)
- ZNF875: (cell type enhanced, 156.8 nCPM)
- ZNHIT3: (cell type enhanced, 8.5 nCPM)
- ZSCAN20: (cell type enhanced, 13.9 nCPM)
- ZSCAN23: (cell type enhanced, 31.7 nCPM)
- ZSCAN5A (zinc finger and SCAN domain containing 5A): (cell type enhanced, 247.4 nCPM)
- ZSWIM4: (cell type enhanced, 9.4 nCPM)
